ABplppp
Caenorhabditis elegans, Alliance of Genome Resources curated wild-type expression

embryonic cell

Identifier: WBbt:0006669
Parent terms: is a embryonic cell

Genes expressed here (4):
- ceh-13 (Homeobox protein ceh-13): (Nematoda Life Stage, immunohistochemistry) PMID:10068646; (Nematoda Life Stage, immunohistochemistry) PMID:9334268
- egl-18 (Putative transcription factor egl-18): (Nematoda Life Stage, in situ reporter) PMID:11532911
- elt-6 (Transcription factor elt-6): (Nematoda Life Stage, in situ reporter) PMID:11532911
- ten-1 (EGF-like domain-containing protein;Teneurin-1;Tox-GHH domain-containing protein): (Nematoda Life Stage, in situ reporter) PMID:15936327
